Gene set: FRMD5
Species: Homo sapiens
Database: Harmonizome dataset Pathway Commons Protein-Protein Interactions
Description: FERM domain containing 5.  (NCBI Entrez Gene Database, 84978)
Link: http://www.ncbi.nlm.nih.gov/gene/84978
Set type: interacting protein
Association: protein-protein associations from low-throughput or high-throughput protein-protein interaction data
Measurement: association by data aggregation

Genes (20):
- RCN2 (reticulocalbin 2)
- UBC (ubiquitin C)
- NELFCD (negative elongation factor complex member C/D)
- CDH1 (cadherin 1)
- JUP (junction plakoglobin)
- CTNNB1 (catenin beta 1)
- YWHAB (tyrosine 3-monooxygenase/tryptophan 5-monooxygenase activation protein beta)
- BAG5 (BAG cochaperone 5)
- TUBA1C (tubulin alpha 1c)
- PTGES3 (prostaglandin E synthase 3)
- FAM234B (family with sequence similarity 234 member B)
- YWHAQ (tyrosine 3-monooxygenase/tryptophan 5-monooxygenase activation protein theta)
- YWHAG (tyrosine 3-monooxygenase/tryptophan 5-monooxygenase activation protein gamma)
- PRKAR1A (protein kinase cAMP-dependent type I regulatory subunit alpha)
- DNAJA1 (DnaJ heat shock protein family (Hsp40) member A1)
- NRCAM (neuronal cell adhesion molecule)
- CTNND1 (catenin delta 1)
- CACYBP (calcyclin binding protein)
- RPS17 (ribosomal protein S17)
- YWHAH (tyrosine 3-monooxygenase/tryptophan 5-monooxygenase activation protein eta)
